negative regulation of transcription by RNA polymerase II
Mus musculus, miEAA, miRPathDB GO Biological process mature

microRNAs (5):
- mmu-miR-2861
- mmu-miR-135a-5p
- mmu-miR-135b-5p
- mmu-miR-713
- mmu-miR-369-5p
